prolactin receptor binding (GO:0005148)
Mus musculus, miEAA, GO Annotations indirect mature

microRNAs (21):
mmu-miR-125a-3p, mmu-miR-1955-5p, mmu-miR-1b-5p, mmu-miR-297b-3p, mmu-miR-298-5p, mmu-miR-3060-3p, mmu-miR-466a-3p, mmu-miR-466b-3p, mmu-miR-466c-3p, mmu-miR-466d-3p, mmu-miR-466e-3p, mmu-miR-466f-3p, mmu-miR-466m-3p, mmu-miR-466n-3p, mmu-miR-466o-3p, mmu-miR-466p-3p, mmu-miR-467f, mmu-miR-467g, mmu-miR-664-3p, mmu-miR-669m-3p, mmu-miR-709
